# JAK3 human kinase ARCHS4 coexpression

Organism: Homo sapiens
Source: Enrichr library ARCHS4 Kinases Coexp
Set type: genes whose expression correlates most with the named gene across public RNA-seq samples
Resource: http://amp.pharm.mssm.edu/archs4

Genes (299):
ABCA7, ABTB1, AC018755.18, ACAP1, ADAM8, ADCY7, ADGRE3, ADGRE5, ADGRG3, AKNA, ALOX5, ANKRD13D, AOAH, AP5B1, APBB1IP, APOBEC3A, AQP9, ARAP1, ARHGAP25, ARHGAP27, ARHGAP30, ARHGAP4, ARHGAP9, ARHGDIB, ARHGEF1,
ARRB2, ATG16L2, ATP2A3, B2M, BCL6, BTN3A1, BTN3A3, C11orf21, C16orf54, C19orf38, CARD11, CARD8, CARMIL2, CASP1, CASP8, CCDC88B, CCDC88C, CCM2, CCND3, CD247, CD300A, CD37, CD3E, CD48, CD5,
CD53, CD6, CD7, CD96, CDC42SE1, CEACAM3, CFP, CORO1A, CORO7, COTL1, CSF2RB, CSF3R, CSK, CTB-133G6.1, CTD-2207O23.3, CTDSP1, CXCR1, CXCR2, CYBA, CYBC1, CYLD, CYTH1, CYTH4, CYTIP, DEF6,
DENND1C, DENND3, DOCK2, DOCK8, DOK3, DPEP2, EFHD2, EML3, ETS1, EVI2B, EVL, FAM157A, FAM78A, FCGR3A, FCGR3B, FFAR2, FGD3, FGR, FLI1, FLOT2, FMNL1, FPR1, FPR2, FRAT1, FYB1,
GBP2, GIMAP1, GIMAP1-GIMAP5, GIMAP4, GIMAP5, GIMAP6, GIMAP8, GLT1D1, GMIP, GNAI2, GPSM3, GRK2, GRK6, GSDMD, GVINP1, HCK, HCLS1, HK3, HLA-A, HLA-B, HLA-C, HLA-E, HRH2, ICAM3, IFITM2,
IKZF1, IKZF3, IL10RA, IL12RB1, IL16, IL17RA, IL2RG, IL6R, INPP5D, IRF1, IRF9, ITGAL, ITGAX, ITGB2, ITK, JAML, KLF13, KLF2, LAPTM5, LAT, LCP1, LCP2, LILRA1, LILRA2, LILRA5,
LILRA6, LILRB3, LIMD2, LITAF, LLNLF-173C4.2, LRCH4, LRRC25, LSP1, LST1, LYN, MAP3K3, MEFV, MLKL, MLLT6, MMP25, MNDA, MOB3A, MSRB1, MX2, MYD88, MYO1F, MYO1G, NADK, NBEAL2, NCF1,
NCF1B, NCF1C, NCF2, NCF4, NCKAP1L, NFAM1, NLRC3, NLRC5, NLRP1, NOD2, OSCAR, P2RY13, PACS1, PARP10, PARVG, PBXIP1, PGGHG, PIK3CD, PIK3R5, PLCB2, PPM1M, PPP1R18, PREX1, PRKCD, PRKCH,
PRKD2, PROK2, PSD4, PSTPIP1, PTAFR, PTK2B, PTPN6, PTPRC, PTPRCAP, R3HDM4, RAB43, RAC2, RASAL3, RASGRP2, RASGRP4, RASSF2, RASSF3, RASSF5, RCSD1, RGS14, RGS19, RHOG, RIN3, RIPOR2, RNASET2,
RNF149, RNF166, RNPEPL1, RP11-1094M14.8, RP11-206L10.2, RP4-669L17.8, RPS6KA1, RUNX3, S1PR4, SAP25, SASH3, SBNO2, SECTM1, SELL, SELPLG, SEMA4D, SEPTIN1, SH3BP1, SH3BP2, SHKBP1, SIGIRR, SIGLEC10, SIGLEC14, SIGLEC5, SIPA1,
SIRPB1, SIRPB2, SLC12A9, SMAP2, SNX20, SP110, SPI1, SSH2, STAT5B, STAT6, STK10, STK17B, STXBP2, SUN2, SYTL1, TAGAP, TAP1, TAP2, TBC1D10C, TCF7, TCIRG1, TGFB1, THEMIS2, TLR8, TMC6,
TMC8, TMEM71, TNFRSF10C, TNFRSF14, TNFRSF1B, TRAF3IP3, TRANK1, TRAPPC14, TXNIP, TYK2, UBA7, UNC13D, VASP, VAV1, VNN2, VSIR, WAS, WIPF1, XPO6, YPEL3, ZAP70, ZDHHC18, ZNF276, ZNF831
